Organism: Mus musculus
Source: miEAA, NPInter mature

microRNAs (42):
- mmu-miR-187-3p
- mmu-miR-140-5p
- mmu-miR-329-3p
- mmu-miR-488-3p
- mmu-miR-6353
- mmu-miR-1907
- mmu-miR-544-5p
- mmu-miR-103-3p
- mmu-miR-6342
- mmu-miR-302d-3p
- mmu-miR-219a-5p
- mmu-miR-448-3p
- mmu-miR-302b-3p
- mmu-miR-15b-5p
- mmu-miR-497a-5p
- mmu-miR-6540-5p
- mmu-miR-107-3p
- mmu-miR-141-3p
- mmu-miR-322-5p
- mmu-miR-143-3p
- mmu-miR-32-5p
- mmu-miR-194-5p
- mmu-miR-682
- mmu-miR-342-3p
- mmu-miR-15a-5p
- mmu-miR-377-3p
- mmu-miR-370-3p
- mmu-miR-449a-5p
- mmu-miR-291a-3p
- mmu-miR-6419
- mmu-miR-362-5p
- mmu-miR-217-5p
- mmu-miR-294-3p
- mmu-miR-503-5p
- mmu-miR-295-3p
- mmu-miR-411-3p
- mmu-miR-34b-5p
- mmu-miR-16-5p
- mmu-miR-379-5p
- mmu-miR-876-5p
- mmu-miR-195a-5p
- mmu-miR-3473a

microRNA set: NONMMUG021121
